Structure: olfactory sensory organ
Species: Drosophila melanogaster
Database: Alliance of Genome Resources curated wild-type expression
Description: Any sense organ that is capable of some detection of chemical stimulus that is part of sensory perception of smell.
Identifier: FBbt:00005158
Parent terms: is a chemosensory sensory organ; part of olfactory system
Child terms with annotated genes: dorsal organ (12); maxillary palp basiconic sensillum (10); trichoid sensillum of antennal segment 3 (17); large basiconic sensillum of antennal segment 3 (16); small basiconic sensillum of antennal segment 3 (14); coeloconic sensillum of antennal segment 3 (25); intermediate sensillum of antennal segment 3 (7)

Genes expressed here (15):
- OS9 (Olfactory-specific 9): (adult stage, immunohistochemistry) PMID:8021646
- amos (absent MD neurons and olfactory sensilla): (pupal stage, RNA in situ) PMID:10707973; (embryonic stage, RNA in situ) PMID:10707973
- Galphas (G protein alpha subunit s): (adult stage, immunohistochemistry) PMID:20047983
- CkIIalpha-i3 (CKII-alpha subunit interactor-3): (adult stage, in situ reporter) PMID:22530061
- tilB (touch insensitive larva B): (embryonic stage, in situ reporter) PMID:20215474
- CAP (CAP): (adult stage, in situ reporter) PMID:22530061
- Galphai (G protein alpha subunit i): (adult stage, immunohistochemistry) PMID:20047983
- Galphaq (G protein alpha subunit q): (adult stage, immunohistochemistry) PMID:20047983
- Root (Rootletin): (embryonic stage 12, RNA in situ) PMID:26140210
- Gbeta13F (G protein beta subunit 13F): (adult stage, immunohistochemistry) PMID:20047983
- Pdk1 (Phosphoinositide-dependent kinase 1): (adult stage, in situ reporter) PMID:22530061
- cato (cousin of atonal): (third instar larval stage, RNA in situ) PMID:10772796
- Itpr (Inositol 1,4,5,-trisphosphate receptor): (adult stage, immunohistochemistry) PMID:7556937
- qtc (quick-to-court): (adult stage, RNA in situ) PMID:10747058
- Mctp (Multiple C2 domain and transmembrane region protein): (adult stage, in situ reporter) PMID:22530061

Further genes annotated to more specific terms (83):
a10, a5, Alh, Amt, ATP8B, Dll, Eaat2, eyg, eys, Gr21a, Gr2a, Gr63a, Ir21a, Ir25a, Ir31a, Ir40a, Ir64a, Ir75a, Ir75b, Ir75c, Ir75d, Ir76a, Ir76b, Ir84a, Ir8a,
Ir92a, Ir93a, lush, lz, nompC, Obp19a, Obp19d, Obp28a, Obp59a, Obp69a, Obp83a, Obp83b, Obp84a, Or10a, Or19a, Or19b, Or22a, Or22b, Or23a, Or33c, Or35a, Or42a, Or42b, Or43a, Or43b,
Or46a, Or47a, Or47b, Or49a, Or49b, Or59b, Or59c, Or65a, Or67a, Or67b, Or67c, Or67d, Or69a, Or71a, Or74a, Or82a, Or83c, Or85a, Or85b, Or85d, Or85e, Or88a, Or92a, Or98a, Orco,
Osi8, pdm3, ppk10, ppk13, pros, Ret, spas, toe
